PMC5220148-bjc2016382a.nxml--Up
Homo sapiens, Enrichr library Rummagene signatures

Study: PMC5220148
Set type: gene sets mined from supplementary tables of open-access papers
Resource: https://rummagene.com/

Labelled up (10):
- HDAC9 (histone deacetylase 9)
- ABCA6 (ATP binding cassette subfamily A member 6)
- ADAMTS1 (ADAM metallopeptidase with thrombospondin type 1 motif 1)
- NAV3 (neuron navigator 3)
- ABI3BP (ABI family member 3 binding protein)
- ADAMTS9 (ADAM metallopeptidase with thrombospondin type 1 motif 9)
- ANXA1 (annexin A1)
- GSTM2 (glutathione S-transferase mu 2)
- DES (desmin)
- CYP1B1 (cytochrome P450 family 1 subfamily B member 1)
